SERPIND1 (Homo sapiens): relations recorded in MSigDB transcription factor motif sets

SERPIND1 has its expression controlled by FOXA2; HNF4A.